# anthranilate metabolic process (GO:0043420)

Organism: Homo sapiens
Source: miEAA, GO Annotations indirect mature

microRNAs (15):
- hsa-miR-4789-5p
- hsa-miR-603
- hsa-miR-190a-3p
- hsa-miR-2115-3p
- hsa-miR-5011-5p
- hsa-miR-8485
- hsa-miR-499b-5p
- hsa-miR-1277-5p
- hsa-miR-4789-3p
- hsa-miR-362-3p
- hsa-miR-329-3p
- hsa-miR-3074-3p
- hsa-miR-4494
- hsa-miR-3941
- hsa-miR-361-5p
